# ZNF700 (zinc finger protein 700)

Organism: Homo sapiens
Source: ChEA3 tissue library, endocrine glands
Content: genes co-expressed with the factor in samples of this tissue

Co-expressed genes (300):
ZNF441, RBL1, ZNF146, ZNF627, RP4-814D15.1, SRPK2, ZBTB11, MAGEA12, RP11-507K12.1, ZNF887P, RALGAPA1P1, SOCS4, ZNF136, MCM7, RP11-272L13.4, FAM111B, SUCLA2P2, MKLN1, MAGEA1, SHOX2, PPP1R12A, ARRDC3, ARRDC4, RP11-1070B7.2, RCOR1,
GPNMB, PTGS2, TET1P1, RP11-30H9.1, MYH13, CELF1, NUP58, MAGEC2, ATAD2, NCR3LG1, CHD8, FUBP1, DTL, DYRK3, ZNF433, CRYZP1, SDCBP, KRT18P54, ANKRD17, RAD17P2, XRCC3, TRIM9, AMD1, IFRD1, ZNF367,
AC073091.2, DUTP2, CNTRL, RAB8B, FERMT2, BAZ1B, ZBTB10, ARL5B, ELL, CFHR3, RP11-959I15.1, PRPF39, SLC19A2, EZH2, ZNF398, ARHGAP5, RP11-1070B7.3, RPL23AP30, GNG12, PCSK1, CTBP2P8, H4C14, VMA21, RP3-407E4.4, MAGEA9B,
RBM24, MTND4P32, EIF4EP1, MDFIC, BRAF, ZBTB34, PAXBP1, HMGB1P14, RP11-114M5.1, CTDSPL2, GPR3, LAMP2, ZNF282, RRAGD, AKAP9, MTPN, NUFIP2, ZNF680P1, RP11-225N10.3, OTOGL, AHR, RBM15, CHD1, CXADR, ZNF44,
YWHAG, PTAR1, NAMPTP1, HNRNPA1P29, RP11-673E1.3, REV3L, RP11-330M2.4, EGFL6, OCLM, MAGEA2B, NUP153, RP11-272L13.2, HECTD2, CSAG1, TIPARP, VCX3A, RRN3, SEPTIN7P6, MMP16, C4orf46, ZNF184, H2AC15, YES1, RP11-39C10.1, SLC39A14,
RPL21P121, CXCL2, RASAL2, H4C4, ZNF625-ZNF20, RNGTT, H2AC16, LIN54, ZSCAN21, OR2L1P, SYNJ1, LBP, ZSCAN20, CCNE2, HBP1, USP37, ARF1P3, PAGE2, AC004980.10, ZNF473, CDKN2AIP, ZNF35, RLF, PNP, HASPIN,
CD70, PHB1P12, GNAT3, KLF10, RP11-406H23.5, KLHL11, DBF4P1, HACD2, ZNF484, ZNF155, RP11-575G13.2, CDH24, DDX20, RP11-173G21.1, LCORL, SMURF1, ZNF410, RPSAP13, PAICSP1, E2F3, NDUFB8P1, RPS6KA3, LEMD3, NF1P4, GCNT1P2,
PVR, KCTD7, ARL13B, SENP1, TMEM38B, H2BC17, NPAT, CTD-2522E6.4, USP36, M6PR, MRPS18BP2, PWWP2A, CDK2, RP11-259G18.2, ODC1, CEND1, ZNF823, RP11-393I2.2, NEMP1, TOP3A, CDC25A, ULBP3, NFYA, GAPVD1, RHOQP1,
FANCB, DSCR4, RP11-235P11.1, HRK, ATP6V1B2, PDHA1P1, TFRC, CTB-152G17.5, ZNF420, ADAM20, SGPP1, XRCC2, H2BP1, EREG, UHRF2, H2AC11, KRT12, NCAPG2, CLDND1, CTD-2540L5.9, CTD-2269E23.2, ZKSCAN8, EPHA5, RP11-335E8.1, MFAP3,
TWSG1, H3C7, ZNF695, NAMPT, OBP2A, MCM10, HAPLN1, PTPRO, DSCR8, RBM33, HDGFL1, SLC6A8, PVRIG2P, PTBP3, NBPF26, TYW1B, PTGER2, SCML1, RBM27, RAB9BP1, E2F1, THAP12P3, MAGEA2, ISL2, ANKHD1,
KRTAP19-1, C5orf34, ADCY8, RP1-106C24.1, VDAC1P12, UBE4A, MTND5P26, MAGEA3, DONSON, TAS2R18P, NEU1, RP11-403B2.10, AC004980.7, AC006539.3, MBNL1, CKS1BP3, PLEKHF2, RP11-1174L13.2, KPNA4, TAF9, DDX6, TICRR, TAS2R50, PPP1R3C, INSYN2A,
KBTBD11-OT1, CTD-2561J22.2, HBS1L, RYKP1, TYRO3P, AP1S2, MASTL, RPRD1B, SAR1A, GEM, RP11-767N6.2, SEC61A2, ZNF324, H3C15, H3C14, AC092641.2, RP11-950K24.2, ARL8B, RP11-160A9.3, VCX3B, PRL, KIF24, B3GNT5, ZNF649, LTN1
